Organism: Mus musculus
Source: miEAA, GO Annotations mature

microRNAs (1):
- mmu-miR-149-3p

microRNA set: negative regulation of receptor signaling pathway via STAT (GO:1904893)
